Organism: Xenopus tropicalis
Source: Alliance of Genome Resources disease annotations
Evidence codes: IEA electronic annotation

Associated genes (1):
- brwd1 (bromodomain and WD repeat domain containing 1): implicated via orthology, IEA based on BRWD1 (Hsa)

Disease: primary ciliary dyskinesia 51
A primary ciliary dyskinesia characterized by male infertility with markedly reduced progressive motility and multiple morphologic abnormalities of the flagella, chronic rhinosinusitis and bronchitis, and recurrent upper and lower respiratory infections that has material basis in homozygous or compound heterozygous mutation in the BRWD1 gene on chromosome 21q22. Situs abnormalities have been reported.
Identifier: DOID:0070764
Synonyms: BRWD1-related condition; CILD51
Parent terms: is a autosomal recessive disease; is a primary ciliary dyskinesia
